# GO0008138 protein tyrosine serine threonine phosphatase activity

Organism: Homo sapiens
Source: miEAA, miRWalk GO mature

microRNAs (72):
hsa-miR-26a-5p hsa-miR-125a-5p hsa-miR-107 hsa-miR-22-3p hsa-miR-23b-3p hsa-miR-193b-3p hsa-miR-10a-5p hsa-miR-519d-3p hsa-miR-106b-5p hsa-miR-340-5p hsa-miR-25-3p hsa-miR-146a-5p hsa-miR-335-5p hsa-miR-149-5p hsa-miR-16-5p hsa-mir-106b hsa-miR-424-5p hsa-miR-181b-5p hsa-miR-15a-5p hsa-miR-494-3p hsa-miR-29a-3p hsa-miR-26b-5p hsa-miR-1-3p hsa-miR-7-5p hsa-miR-296-3p
hsa-miR-519a-3p hsa-miR-324-3p hsa-miR-375-3p hsa-miR-33a-5p hsa-miR-141-3p hsa-miR-130b-3p hsa-miR-144-3p hsa-let-7b-5p hsa-miR-217-5p hsa-miR-29b-3p hsa-miR-186-5p hsa-miR-346 hsa-miR-93-5p hsa-miR-215-5p hsa-miR-21-5p hsa-mir-106a hsa-miR-503-5p hsa-miR-19a-3p hsa-miR-216a-5p hsa-miR-744-5p hsa-miR-877-3p hsa-miR-20a-5p hsa-let-7c-5p hsa-miR-192-5p hsa-miR-221-3p
hsa-miR-18a-5p hsa-miR-130b-5p hsa-miR-17-5p hsa-miR-124-3p hsa-miR-628-3p hsa-miR-222-3p hsa-miR-103a-3p hsa-miR-23a-3p hsa-miR-361-5p hsa-miR-196a-5p hsa-miR-19b-3p hsa-miR-30b-5p hsa-miR-32-5p hsa-miR-615-3p hsa-miR-92a-3p hsa-miR-214-3p hsa-miR-421 hsa-miR-148b-3p hsa-miR-34a-5p hsa-miR-218-5p hsa-miR-519c-3p hsa-miR-320a-3p
